Curated Gene Ontology annotations of one organism
Evidence codes: EXP inferred from experiment

metalloendopeptidase activity (molecular function, GO:0004222)
- D2KBH9 (Zinc metalloproteinase nas-8): enables, EXP PMID:20670659

Organism: Steinernema carpocapsae
